Organism: Homo sapiens
Source: Harmonizome dataset GO Molecular Function Annotations 2015
Set type: molecular function

Genes (16):
ERAP1 IL1A IL1B IL1RN IL36A IL36B IL36G IL36RN IL37 IL38 IRAK1 IRAK4 TLR5 TLR9 TOLLIP TRIP6

Gene list: interleukin-1 receptor binding
Interacting selectively and non-covalently with the interleukin-1 receptor. (Gene Ontology, GO_0005149)
Link: http://amigo.geneontology.org/amigo/term/GO:0005149
